Organism: Mus musculus
Source: miEAA, NPInter mature

microRNAs (2):
mmu-miR-375-3p mmu-miR-6240

microRNA set: Slc35b2
